Organism: Homo sapiens
Source: Probes & Drugs

Targets (5):
- CAVIN4 (caveolae associated protein 4): covalent
- MURB: covalent
- METAP1 (methionyl aminopeptidase 1): covalent
- MURD: covalent
- MURE: covalent

Compound: IMIDAZOLE-1-CARBOXYLIC ACID PHENYLAMIDE
